# epidermolysis bullosa simplex with muscular dystrophy

Organism: Mus musculus
Source: Rat Genome Database disease ontology annotations
Evidence codes: IAGP association of genotype and phenotype; ISO sequence orthology

An syndrome characterized by early childhood onset of progressive muscular dystrophy and blistering skin changes and that has material basis in homozygous or compound heterozygous mutation in the PLEC gene on chromosome 8q24.

Genes annotated directly (2):
- Plec (plectin): IAGP from MouseDO; ISO from CTD; ISO from OMIM; 2 more
- Parp10 (poly (ADP-ribose) polymerase family, member 10): ISO from ClinVar PMID:28492532

Identifier: DOID:0090017
Synonyms: EBS5B; EBSMD; epidermolysis bullosa simplex 5B with muscular dystrophy; epidermolysis bullosa simplex and limb-girdle muscular dystrophy; limb-girdle muscular dystrophy with epidermolysis bullosa simplex; MD-EBS
Parent terms: is a autosomal recessive disease; is a limb-girdle muscular dystrophy; is a syndrome; is a epidermolysis bullosa simplex
